GO term: oxidoreductase activity, acting on CH-OH group of donors
Species: Candidozyma auris
Database: Gene Ontology annotations
Description: Catalysis of an oxidation-reduction (redox) reaction in which a CH-OH group act as a hydrogen or electron donor and reduces a hydrogen or electron acceptor.
Identifier: GO:0016614
Parent terms: is a oxidoreductase activity
Child terms with annotated genes: malate dehydrogenase activity (7); oxidoreductase activity, acting on the CH-OH group of donors, NAD or NADP as acceptor (59); oxidoreductase activity, acting on the CH-OH group of donors, oxygen as acceptor (3); oxidoreductase activity, acting on the CH-OH group of donors, quinone or similar compound as acceptor (1); hexitol dehydrogenase activity (1)
Aspect: molecular function
Evidence codes: IEA electronic annotation

Genes annotated directly: enables, IEA (5):
- B9J08_000581
- B9J08_004550
- CJI97_000583
- CJI97_003523
- CJI97_003759

Further genes annotated to more specific terms (60):
B9J08_000075 B9J08_000229 B9J08_000320 B9J08_000694 B9J08_000755 B9J08_000764 B9J08_000920 B9J08_000980 B9J08_000989 B9J08_001067 B9J08_001934 B9J08_002627 B9J08_002688 B9J08_002770 B9J08_003180 B9J08_003267 B9J08_003449 B9J08_003463 B9J08_003466 B9J08_003684 B9J08_003763 B9J08_004224 B9J08_004496 B9J08_004501 B9J08_004941
B9J08_005183 B9J08_005497 CJI97_000080 CJI97_000149 CJI97_000230 CJI97_000320 CJI97_000695 CJI97_000756 CJI97_000765 CJI97_000938 CJI97_000999 CJI97_001008 CJI97_001367 CJI97_001894 CJI97_002234 CJI97_002460 CJI97_002489 CJI97_002595 CJI97_002740 CJI97_002824 CJI97_002825 CJI97_003252 CJI97_003299 CJI97_003514 CJI97_003537
CJI97_003540 CJI97_003835 CJI97_004081 CJI97_004289 CJI97_004648 CJI97_004902 CJI97_004951 CJI97_005267 CJI97_005579 HMG1
